Organism: Homo sapiens
Source: Human Phenotype Ontology gene annotations

Genes with this phenotype in their diseases (6):
- EFL1 (elongation factor like GTPase 1): Shwachman-Diamond syndrome (ORPHA:811, frequent)
- SBDS (SBDS ribosome maturation factor): Shwachman-Diamond syndrome (ORPHA:811, frequent)
- SPI1 (Spi-1 proto-oncogene): agammaglobulinemia 10, autosomal dominant (OMIM:619707, 1/6)
- IRAK4 (interleukin 1 receptor associated kinase 4): immunodeficiency 67 (OMIM:607676)
- FIBP (FGF1 intracellular binding protein): tall stature-intellectual disability-renal anomalies syndrome (OMIM:617107, 1/1); Tall stature-intellectual disability-renal anomalies syndrome (ORPHA:500095, frequent)
- DNAJC21 (DnaJ heat shock protein family (Hsp40) member C21): Shwachman-Diamond syndrome (ORPHA:811, frequent)

Further genes annotated to more specific terms (1):
- CLPB (ClpB family mitochondrial disaggregase)

Phenotype: Transiently decreased total neutrophil count
Abnormal decrease of the absolute number of neutrophils in the blood, per microlitre, compared to a reference range for a given sex and age-group, which persists for less than 3 months and then spontaneously recovers, but does not recur cyclically.
Identifier: HP:0410255
Synonyms: Transient neutropenia
Parent terms: is a Decreased total neutrophil count
Child terms with annotated genes: Infection associated neutropenia (1)
